Kidney Failure
Homo sapiens, Harmonizome dataset DisGeNET Gene-Disease Associations

A kidney disease characterized by the failure of the kidneys to adequately filter waste products from the blood. (Human Disease Ontology, DOID_1074)

Link: https://www.disgenet.org/browser/0/1/0/C0035078
Set type: disease
Association: gene-disease associations curated from genetic association studies
Measurement: genetic association by data aggregation from genome-wide association and other genetic association studies

Genes (363):
RBM45, SIX6, MAP1S, WDR19, CD6, ADRB1, GCG, CRP, UTS2, GGTLC3, CASP6, BCL2, F5, MME, TSC2, DECR1, ARSL, RHCG, PKD1, MEN1, INF2, TGFBR2, MTX1, SLC2A6, CLCN5,
TRPC5, PTHLH, INS, SCT, TSC1, EPX, UMOD, CLDN1, KIF3A, ELANE, ACE, NPHS1, CCDC51, TIMP2, EHMT1, BMP7, PAX8, EGR1, FLNB, FJX1, FLI1, DNMT3B, AMBP, SDC2, PKHD1,
GDF11, ADIPOR1, CLCNKB, PDLIM3, LYZ, RENBP, DEGS1, IFNA13, BSND, SOX18, HSPG2, TNF, DCN, CD46, COL4A3, SERPINA5, ANGPT2, COL4A4, LCN2, CYP11B2, THBD, ANKH, RAPGEF5, APOA1, ADGRF5,
NLGN3, CUBN, VPS51, ADGRL4, PDLIM5, NPY, CASR, SLC34A2, PLAU, SLC7A7, MUC1, ADD1, NOX4, PLG, CYP24A1, IFNA2, CCR2, SUCNR1, RMND1, BNC2, KLK1, AVP, MT1A, ACTB, FERMT2,
PKD2, PTH, NT5C1A, FGF23, SMARCAL1, KCNMB1, EPHB2, LAMB2, LAMA5, CAT, IFNG, DLG1, NOS3, SLC2A9, AGTR1, TLR4, CBLIF, CX3CR1, INVS, CCL5, KLB, GGT1, FGF21, C3, HP,
CD2AP, AGXT, TERT, PAX2, NXF1, HBS1L, AKR1B1, NPR3, MAPK1, BEST1, APRT, SCARB2, ACSS2, ETF1, ANPEP, COQ8B, FLT1, CTNNB1, NXPH1, CFH, CST3, CCR6, FLII, FECH, LEPR,
F3, ASRGL1, KRT18, CISH, IL1B, MZB1, PPARGC1A, EGFR, OCRL, TP53, MBL2, TIMP1, CCR5, IQCB1, CBLL2, WT1, MTRF1, SLCO4C1, CD59, IL2RA, DGKE, TTR, APOE, CYBA, CTSA,
CYP2D6, NRP1, MT-CO1, PIK3C3, PPP6R3, HAGH, G6PC1, SOST, EYA1, GLA, MSX2, MT-CO2, XDH, NPHP1, KDM5A, ADAMTS13, ENPP1, GCNT2, COL4A5, CLDN19, PARP1, NAMPT, SLC5A2, B2M, EPO,
ITGB2, KIRREL2, APOH, HLA-DRB1, CLDN7, PTH1R, CSF2, SERPINE1, HNF1B, CCL20, VEGFA, CNDP1, SLC17A5, IL18, ZGLP1, MECP2, CD80, JAG1, ILK, LRSAM1, ATP6AP2, FRMD3, USO1, AQP2, APOA4,
ACMSD, COL4A6, NAT10, APOC3, PHEX, ISG20, HLA-B, MYH9, ANGPT1, SMUG1, NPHS2, IDH2, SLC9C1, NOD2, LEP, PADI4, IL17B, PLA2G15, SPP1, SREBF1, TM7SF2, VDR, ACTN4, HLA-DQB1, IL20,
RELA, APLN, GSN, TBXA2R, MMP2, SLC35G1, CD5L, IL1RN, VWF, SDC1, STAT4, GATA3, AGT, MSH2, ADCYAP1, SREBF2, DHX40, LCAT, TGFB1, UCP2, ALB, PRKN, MTHFR, PPARG, CLDN16,
MUL1, RASSF1, CAV1, ALPP, SEC14L2, TRPV4, HIF1A, WNK4, IL34, DSPP, ITGA8, KIR2DS4, KL, GOT1, MPV17, SALL1, CYP3A4, FN1, FBXO32, MRPS7, ABCB1, ITGB1, HAMP, SELL, STX2,
CABIN1, LMX1B, PON1, MYB, SQOR, MASP1, KLF4, GLIS2, ATRNL1, ADIPOQ, IL10, RAC1, IL6, SLPI, CCL2, IL2, LPA, ACCS, GUCA2A, MMP9, MPO, PODXL, ADM, HLF, PTGS2,
NR3C2, PGF, ESRRG, NR4A3, TIMM23, LDLR, SLC22A2, IGF1, EDN1, RUVBL1, GDF15, EPOR, BTBD8, PTGS1, KEAP1, SERPINC1, SLCO1B3, IFNA1, TRPC6, DPP4, APOL1, TFPI, CFHR5, GPT, RGN,
CCL27, SLC26A5, PRTN3, CCN2, KNG1, CXCR1, DESI1, TLR2, IL1A, SEMA3A, GLP1R, REN, MT2A
